Transcriptional regulation by RUNX1
Homo sapiens, Harmonizome dataset Reactome Pathways 2024

Link: https://reactome.org/PathwayBrowser/#/R-HSA-8878171
Set type: pathway
Association: protein-pathway associations from curated pathways
Measurement: association by literature curation

Genes (191):
PSMC6, GPAM, CTSV, SIN3B, RING1, CLDN5, CTLA4, ITCH, RUNX2, PSMC5, TNRC6B, H2AX, PSMB2, CSNK2B, NFE2, KMT2C, RPS27A, PML, SMARCD3, CSNK2A2, H2AC6, H4C1, SETD1A, AUTS2, MYB,
RNF2, AGO1, SOCS4, H2AB1, AGO3, H2BC12, IFNG, PSMA4, PSMD11, H2AC7, PSMC4, ABL1, SMARCE1, PBRM1, CBX2, PSMD12, SMARCD2, GP1BA, H3C8, KMT2B, H2AC20, CTSL, PSMB3, ESR1, MYL9,
PSMB7, SETD1B, GATA1, PSMC3, PHC3, PTPN11, PSMD13, DPY30, PSMD14, SMARCD1, PAX5, CBX4, TP73, TNRC6C, H2BC26, RYBP, H2BC5, H2BC3, GATA2, BMI1, CCND1, NR4A3, LMO1, ELF2, UBC,
H2BC21, PSMD2, LMO2, H2BC15, BLK, H2BC12L, KAT2B, TNFRSF18, AGO2, H2BC17, PHC1, CDK6, CTSK, CSNK2A1, PSMA5, ITGA2B, H2BC11, LDB1, SEM1, PSMD1, PSMA6, UBB, H2BC4, PRMT1, PRKCB,
PHC2, KCTD6, H3C15, PSMD8, PRMT6, WDR5, ACTL6A, ELF1, PSMB5, PSMC1, ADRM1, ARID2, RBBP5, ARID1A, CBX8, ASH2L, IL2RA, PF4, PCGF5, CCND2, TAL1, AXIN1, ZFPM1, SMARCB1, PSMD3,
CR1, H2BC13, SMARCA4, TJP1, H2BC9, SOCS3, PSMD6, IL2, THBS1, KMT2A, H2AC4, H2AC14, H2BC1, YAF2, H2AC18, FOXP3, TCF12, HIPK2, CCND3, HDAC1, MNAT1, CCNH, LGALS3, UBA52, RSPO3,
IL3, H2AJ, GATA3, H3-3A, PSMA3, SERPINB13, PSMB4, PSMC2, SCMH1, OCLN, KMT2D, PSMA1, EP300, CBFB, ARID1B, PRKCQ, SPI1, CBX6, CDK7, YAP1, PSMB1, SMARCC2, TNRC6A, SMARCC1, LIFR,
PSMD7, MOV10, H2BC14, SRC, NFATC2, SIN3A, SMARCA2, AGO4, PSMA2, TCF3, RUNX1, PSMB6, CREBBP, ACTL6B, H2AZ2, PSMA7
